Disease: Oguchi disease-2
Species: Homo sapiens
Database: Rat Genome Database disease ontology annotations
Description: A congenital stationary night blindness characterized by congenital static night blindness, a golden or gray-white discoloration of the fundus that disappears in the dark-adapted state and typically normal function of all other visual functions that has material basis in homozygous mutation in the GRK1 gene on chromosome 13q34.
Identifier: DOID:0110713
Synonyms: congenital stationary night blindness Oguchi type 2; CSNBO2; GRK1-RELATED DISORDERS
Parent terms: is a congenital stationary night blindness; is a autosomal recessive disease
Evidence codes: IAGP association of genotype and phenotype; ISS sequence or structural similarity

Genes annotated directly (2):
- GRK1 (G protein-coupled receptor kinase 1): IAGP from ClinVar; IAGP from OMIM; IAGP from ClinVar PMID:16319817; 8 more
- SAG (S-antigen visual arrestin): IAGP from ClinVar PMID:25741868
